GO term: positive regulation of ovulation
Species: Bos taurus
Database: Gene Ontology annotations
Description: Any process that activates or increases the frequency, rate or extent of ovulation, the release of a mature ovum/oocyte from an ovary.
Identifier: GO:0060279
Parent terms: is a positive regulation of multicellular organismal process; is a regulation of ovulation; is a positive regulation of reproductive process
Regulates: positively regulates ovulation
Aspect: biological process
Evidence codes: IEA electronic annotation; ISS sequence or structural similarity

Genes annotated directly (2):
- INHBA (inhibin subunit beta A): involved in, ISS; IEA
- INHBB (inhibin subunit beta B): involved in, IEA; ISS
